Organism: Drosophila melanogaster
Source: Gene Ontology annotations
Aspect: biological process
Evidence codes: IMP mutant phenotype

Genes annotated directly (2):
- Pgant4 (Polypeptide N-Acetylgalactosaminyltransferase 4): involved in, IMP PMID:24799692
- Tango1 (Transport and Golgi organization 1): involved in, IMP PMID:24799692

Further genes annotated to more specific terms (35):
- teq (Tequila)
- AdipoR (Adiponectin receptor)
- KaiR1D (Kainate-type ionotropic glutamate receptor subunit 1D)
- Rph (Rabphilin)
- hob (hobbit)
- wls (wntless)
- S (Star)
- mop (myopic)
- Glut1 (Glucose transporter 1)
- dor (deep orange)
- JhI-21 (Juvenile hormone Inducible-21)
- sona (sol narae)
- Rab1 (Rab1)
- Cadps
- SH3PX1 (SH3 and PX domain containing 1)
- jar (jaguar)
- CG32069 (uncharacterized protein)
- Gbp1 (Growth-blocking peptide 1)
- corn (cornetto)
- Rab3GAP1 (RAB3 GTPase activating protein subunit 1)
- dimm (dimmed)
- Akh (Adipokinetic hormone)
- Vps35 (Vacuolar protein sorting 35)
- Rab27 (Rab27)
- Hrs (Hepatocyte growth factor regulated tyrosine kinase substrate)
- ru (roughoid)
- CG13409 (uncharacterized protein)
- tsr (twinstar)
- Hip14 (Huntingtin-interacting protein 14)
- unc-104 (uncoordinated-104)
- BicD (Bicaudal D)
- Rab23 (Rab23)
- Fife (fife)
- Itpr (Inositol 1,4,5,-trisphosphate receptor)
- Sol1 (Sol1)

GO term: positive regulation of secretion
Any process that activates or increases the frequency, rate or extent of the controlled release of a substance from a cell or a tissue.
Identifier: GO:0051047
Synonyms: up regulation of secretion; up-regulation of secretion; upregulation of secretion
Parent terms: is a regulation of secretion; is a positive regulation of transport
Regulates: positively regulates secretion
Child terms with annotated genes: positive regulation of peptide secretion (9); positive regulation of secretion by cell (35)
